Drugs and their targets in the Therapeutic Target Database (DSigDB)
Organism: Homo sapiens

Benzthiazole compound, 27b: inhibitor of LTA4H, KCNH2
2-Amino-3-benzyloxypyridine: inhibitor of LTA4H, MAPK14
imidazole: inhibitor of LTA4H, NOS2
7-Benzyloxytryptamine: inhibitor of LTA4H, TRPM8
CHEMBL422388: inhibitor of LTB4R
CHEMBL166699: inhibitor of LTB4R
CHEMBL167804: inhibitor of LTB4R
SC-50135: inhibitor of LTB4R
leucettamidine: inhibitor of LTB4R
SB-201993: inhibitor of LTB4R
Amelubant: antagonist of LTB4R; drug s of LTB4R
SC-51146: inhibitor of LTB4R
U-75302: antagonist of LTB4R
CHEMBL412510: inhibitor of LTB4R
SC-53228: inhibitor of LTB4R
AGN-PC-0BEOQS: antagonist of LTB4R; drug s of LTB4R
CHEMBL167669: inhibitor of LTB4R
CHEMBL167474: inhibitor of LTB4R
CHEMBL384950: inhibitor of LTB4R
SC-41930: inhibitor of LTB4R, LTB4R2; drug s of LTB4R
CHEMBL415548: inhibitor of LTB4R
Etalocib: antagonist of LTB4R; drug s of LTB4R
TICOLUBANT: inhibitor of LTB4R
CHEMBL167350: inhibitor of LTB4R
Leucettamine A: inhibitor of LTB4R
CHEMBL112338: inhibitor of LTB4R
LY-255283: inhibitor of LTB4R, LTB4R2
CHEMBL88337: inhibitor of LTB4R, LTB4R2
CHEMBL311850: inhibitor of LTB4R, LTB4R2
LY-292728: inhibitor of LTB4R, LTB4R2
CHEMBL51770: inhibitor of LTB4R, LTB4R2
LEUKOTRIENE B4: inhibitor of LTB4R, LTB4R2
Alpha-D-Fucose: inhibitor of LTF
Parecoxib: inhibitor of LTF
oxalate: inhibitor of LTF
NITRILOTRIACETIC ACID: inhibitor of LTF
5,6-Dihydroxyindole: inhibitor of LTF
CHEBI:43896: inhibitor of M6PR
P3M: inhibitor of M6PR
Clorgiline: inhibitor of MAOA; drug s of MAOA
